Organism: Homo sapiens
Source: Gene Ontology annotations
Aspect: molecular function
Further genes annotated only to more specific terms: 1474
Evidence codes: NAS non-traceable author statement

Genes annotated directly (1):
- PSMA6 (proteasome 20S subunit alpha 6): enables, NAS PMID:7681138

GO term: purine ribonucleoside triphosphate binding
Binding to a purine ribonucleoside triphosphate, a compound consisting of a purine base linked to a ribose sugar esterified with triphosphate on the sugar.
Identifier: GO:0035639
Parent terms: is a nucleoside phosphate binding
Child terms with annotated genes: ATP binding (1155); GTP binding (332)
